arrestin family protein binding
Mus musculus, Gene Ontology annotations

Binding to a member of the arrestin family, proteins involved in agonist-mediated desensitization of G protein-coupled receptors.

Identifier: GO:1990763
Parent terms: is a protein binding
Aspect: molecular function
Evidence codes: IEA electronic annotation; ISO sequence orthology; ISS sequence or structural similarity

Genes annotated directly (6):
- Creb1 (cAMP responsive element binding protein 1): enables, ISO; IEA
- Arrb2 (arrestin, beta 2): enables, ISO
- Gpr61 (G protein-coupled receptor 61): enables, ISS; IEA; ISO
- Arrb1 (arrestin, beta 1): enables, ISO; IEA
- Gpr62 (G protein-coupled receptor 62): enables, ISS; IEA; ISO
- Ffar4 (free fatty acid receptor 4): enables, ISO

Genes annotated directly: enables, IEA; ISO (6):
- Arrdc1 (arrestin domain containing 1)
- Chrm2 (cholinergic receptor, muscarinic 2, cardiac)
- Drd1 (dopamine receptor D1)
- Gpr135 (G protein-coupled receptor 135)
- Itch (itchy, E3 ubiquitin protein ligase)
- Slc9a5 (solute carrier family 9 (sodium/hydrogen exchanger), member 5)
